Organism: Danio rerio
Source: FishEnrichr library GO Biological Process 2018
Set type: genes annotated to a Gene Ontology biological process

Genes (35):
cpeb1b foxo1a foxo1b foxo3a foxo3b foxo4 foxo6a foxo6b inpp5ka inpp5kb irs1 irs2a irs2b irs4a mtcl2 otop1 pck1 pck2 pik3r1 pik3r2 pik3r3a pik3r3b pkma pkmb pparg
rab10 rab13 rab8a rab8b si:ch211-197l9 si:ch211-284e13 si:ch73-335l21 slc2a12 znf106a znf106b

Set: cellular response to insulin stimulus (GO:0032869)
